# UHMK1

Organism: Homo sapiens
Source: Harmonizome dataset Pathway Commons Protein-Protein Interactions
Set type: interacting protein
Association: protein-protein associations from low-throughput or high-throughput protein-protein interaction data
Measurement: association by data aggregation

U2AF homology motif (UHM) kinase 1. The gene encodes a serine/threonine protein kinase that promotes cell cycle progression through G1 by phosphorylation of the cyclin-dependent kinase inhibitor 1B (p27Kip1), which causes nuclear export and degradation. The encoded protein is also thought to function in the adult nervous system and the gene has been associated with schizophrenia. Alternative splicing results in multiple transcript variants. [provided by RefSeq, May 2010] (NCBI Entrez Gene Database, 127933)

Genes (15):
ACVR1, STMN1, CDKN1B, TGFBR1, ELAVL1, SMURF1, PAM, SF1, BMPR1B, SMAD1, UBC, PIMREG, SMAD4, SMAD2, ABL1

Link: http://www.ncbi.nlm.nih.gov/gene/127933
